Organism: Danio rerio
Source: Gene Ontology annotations
Aspect: cellular component
Evidence codes: IBA biological aspect of ancestor; IEA electronic annotation

Genes annotated directly (2):
- seh1l (SEH1-like (S. cerevisiae)): part of, IBA
- wdr59 (WD repeat domain 59): part of, IBA; IEA

Further genes annotated to more specific terms (4):
depdc5, mios, nprl3, wdr24

GO term: Seh1-associated complex
A GTPase-activating protein (GAP) complex that regulates TORC1 signaling by interacting with the Rag GTPase. In S. cerevisiae the complex contains Seh1p, Sec13p, Npr2p, Npr3p, Iml1p, Mtc5p, Rtc1p, and Sea4p.
Identifier: GO:0035859
Synonyms: GATOR complex; SEA complex
Parent terms: is a protein-containing complex
Child terms with annotated genes: GATOR2 complex (3); GATOR1 complex (2)
